# ABaraapppp

Organism: Caenorhabditis elegans
Source: Alliance of Genome Resources curated wild-type expression

embryonic cell

Genes expressed here (2):
- egl-18 (Putative transcription factor egl-18): (Nematoda Life Stage, in situ reporter) PMID:11532911
- elt-6 (Transcription factor elt-6): (Nematoda Life Stage, in situ reporter) PMID:11532911

Identifier: WBbt:0006127
Parent terms: is a embryonic cell
